# JVM3

Organism: Homo sapiens
Source: Harmonizome dataset CCLE Cell Line Gene CNV Profiles
Set type: cell line
Association: gene-cell line associations by copy number variation of gene across cell lines
Measurement: copy number variation by microarray

disease: leukemia, chronic, B cell (Cell Line Ontology, CLO_0007048)

High copy number (700):
COL6A4P2, CHRNA7, VPS53, SH2D4A, PIP5K1B, RXFP1, GUCY2GP, TECTB, DCDC2, SDHAP1, KLRC2, MAGI2, OCM2, MIR548AI, GIMAP2, GGNBP2, LOC439994, LHFPL3, SI, SFMBT1, SGCZ, RYR3, FHIT, SV2C, BMPR2,
ACYP2, DRAM1, BCAT1, NDUFA12, PIWIL1, C12orf42, STAB2, WASHC3, NUP37, FZD10, FZD10-AS1, LOC100190940, IGF1, PMCH, PARPBP, MIR135A2, MIR4303, MIR1251, PHETA1, SLC15A4, SLC41A2, GLT1D1, MIR3612, MIR4497, TRPV4,
TCHP, GLTP, GIT2, ANKRD13A, C12orf76, UTP20, SPIC, MORN3, ARL1, LINC00485, ASCL1, ORAI1, MYBPC1, SYCP3, CHPT1, CSMD1, TCP11L2, CKAP4, NUAK1, ALDH1L2, POLR3B, CLLU1-AS1, CLLU1, BRAP, BTG1,
SH2B3, NEDD1, GNPTAB, SLC5A8, CCDC63, PPP1CC, HVCN1, SETD1B, LINC01089, SLC17A8, HPD, RHOF, GAS2L3, ANO4, NR1H4, DCN, NR2C1, FGD6, ACACB, FOXN4, FAM222A, FAM222A-AS1, E2F7, IFT81, KRT19P2,
MIR492, LOC440117, PAH, TMEM120B, PLEKHG7, MIR3922, TMEM263, MTERF2, WASHC4, ACTR6, GOLGA2P5, MIR1827, LINC02393, SLC9A7P1, PRDM4, ASCL4, PWP1, LOC643770, LINC01619, ATXN2, RNF34, CCDC59, VHRT, MYL2, CUX2,
ANAPC7, TCTN1, VEZT, MIR3685, MIR331, BCL7A, PSMD9, CFAP251, DEPDC4, SCYL2, LINC00943, LUM, KERA, NTS, KCNH3, FAM186B, MCRS1, PRPF40B, NT5DC3, ISCU, SART3, CMKLR1, FICD, WSCD2, LINC00944,
MMAB, MVK, ZDHHC17, CSRP2, LOC100335030, HSP90B1, UQCC6, TDG, MIR3652, CRY1, LOC100505978, CORO1C, USP30-AS1, DAO, SVOP, USP30, UNG, ALKBH2, SSH1, LOC728739, ALDH2, RPL6, RMST, ANAPC5, SLC25A3,
SNORA53, CAMKK2, MAPKAPK5-AS1, ADAM1A, ERP29, TMEM116, LINC00939, KDM2B, LOC100128554, METTL25, DPP10, MRPL42, ARPC3, UBE2N, RAD9B, PPTC7, ATP2A2, FAM216A, VPS29, GPN3, USP44, TUBA1C, TUBA1A, TUBA1B, DHH,
LMBR1L, CCER1, LINC00615, SHLD2P3, TTC41P, TMEM119, SELPLG, ATP2B1-AS1, ALX1, GNG2, BBS10, OSBPL8, BCDIN3D, BCDIN3D-AS1, NCKAP5L, SNRPF, KCTD10, UBE3B, TMBIM6, MLXIP, DNAJC22, TROAP, C1QL4, RIC8B, C12orf75,
OAS3, OAS2, MIR5700, MIR617, CEP83-DT, RFX4, LOC100287944, SPATS2, RLIG1, LINC00507, ZC3H11D, TMPO-AS1, TMPO, OAS1, HCFC2, NFYB, RPH3A, CEP290, TMTC3, P2RX4, KITLG, EEA1, TMEM233, CCDC92, SOCS2,
SOCS2-AS1, ELK3, CDK17, RAN, RASSF9, LINC01257, CACNB3, RHEBL1, KMT2D, PRPH, AMDHD1, NOPCHAP1, RIMBP2, EPYC, STX2, POC1B-GALNT4, GALNT4, B3GNT4, DIABLO, ATP2B1, IL31, VPS33A, LRRC43, TSPAN19, LRRIQ1,
NAA25, LOC283332, FAIM2, P2RX7, TBX5-AS1, TBX5, METAP2, LARP4, GLT8D2, APPL2, MST1L, PLBD2, LIN7A, MIR618, MYF5, MYF6, GPD1, COX14, CERS5, TMCC3, LHX5, HCAR3, DENR, HCAR1, SDSL,
SDS, SCN8A, FIGNL2, HCAR2, TRAFD1, ACVRL1, ACAD10, NTN4, NAV3, ABTB3, HSPB8, PRKAB1, MAPKAPK5, ATP6V0A2, LINC00934, DNAH10, HECTD4, PLXNC1, CEP83, NOS1, ANKRD33, WNT1, WNT10B, DDN, PRKAG1,
HAL, LTA4H, EID3, CDK2AP1, SBNO1, ASIC1, GLIPR1L1, GLIPR1L2, SMARCD1, VSIG10, FKBP11, DRC2, RND1, DDX23, ARF3, MUCL1, JAK2, SLC6A15, MIR1252, AACS, RSRC2, AQP2, AQP5, AQP6, KNTC1,
HNF1A-AS1, HNF1A, FAM186A, LIMA1, MIR1293, OASL, C12orf43, PEBP1, CRADD, RBM19, TBX3, MYO1H, FMNL3, TAMALIN, ATG101, ACVR1B, NR4A1, RACGAP1, LOC728084, DIP2B, CFAP73, SLC8B1, DRC10, DDX54, RITA1,
TPCN1, PHLDA1, PTPRQ, DDX55, DTX1, PAWR, KSR2, VPS37B, HIP1R, ABCB9, ARL6IP4, MIR4304, OGFOD2, CCDC62, ADCY6, MIR4701, MKRN9P, MIR4472-2, IKBIP, APAF1, SUDS3, ADGRD1, OR6C3, MIR1178, OR6C75,
SPMIP11, WSB2, RFC5, TMPRSS12, LETMD1, SLC11A2, HIGD1C, LINC00971, ATF1, LOC100507091, ACADS, MTRFR, MPHOSPH9, PPFIA2, CAPS2, DAZAP2, CELA1, GALNT6, BIN2, POU6F1, SMAGP, GLYCAM1, LACRT, DCD, BICDL1,
MIR620, KRT80, CLIP1-AS1, RILPL2, KMT5A, CIT, TMEM132B, SNRNP35, RASAL1, RILPL1, MIR3908, TMED2, NAP1L1, MIR4699, MAP1LC3B2, GARIN6, LINC00173, ACSS3, ZNF664, OTOGL, FBXO21, TESC, OR6C65, OR6C1, SRRM4,
OR6C76, OR6C2, TFCP2, CSRNP2, MIR4498, RAB35, PITPNM2, UNC119B, MIR4700, MLEC, CABP1, SLC4A8, OR2AP1, KCNC2, TMT1B, OR10P1, TESPA1, NEUROD4, DHX37, PDE1B, PPP1R1A, SPRING1, ZCCHC8, KRT73, RNFT2,
SPPL3, HRK, RFLNA, OR8S1, LALBA, PTPN11, LYLDT1, ANP32D, POP5, LINC02874, CLIP1, ATXN7L3B, PPP1R12A, MED13L, IRAG2, OR6C70, OR6C68, OR9K2, OR6C6, OR6C74, CCNT1, SNORA2B, SNORA2A, KANSL2, MIR1291,
SNORA2C, TMT1A, SFSWAP, RXYLT1, GTSF1, KICS2, KRR1, GLIPR1, P2RX2, LRCOL1, TMEM198B, DNAJC14, ORMDL2, GDF11, SARNP, CD63, RDH5, MMP19, MIR5188, UBC, XKR6, NCKAP1L, KRT2, KRT72, BRI3BP,
RPLP0, GCN1, POC1B, LOC100507377, LOC643339, DUSP6, PXMP2, PGAM5, EIF2B1, ZNF641, LOC401134, OR10A7, SYT1, OR6C4, ATP5MC2, PA2G4, RPL41, ZC3H10, MMP17, LINC00592, NUDT4, NOC4L, DDX51, PUS1, CALCOCO1,
H1-7, POLE, ZNF740, KRT74, KRT71, KRT3, KRT1, KRT82, SCARB1, RPS26, CDK2, PMEL, KRT4, KRT77, DGKA, PYM1, RAB5B, IKZF4, SUOX, PXN-AS1, PXN, KRT75, KRT78, KRT79, RNF10,
KRT7, ESPL1, TAOK3, ANKLE2, MIRLET7I, LINC01465, MON2, KRT86, COX6A1, TRIAP1, ATF7, LOC100652999, NPFF, TMEM132C, AVPR1A, GALNT9, EP400, ULK1, EP400P1, SNORA49, LOC100130238, HOXC8, MIR196A2, HOXC6, HOXC9,
HOXC12, HOXC11, HOTAIR, LOC100240734, LINC02381, LOC100240735, HNRNPA1, HOXC13, NFE2, HOXC13-AS, HOXC10, KRT81, SLC61A1, CCDC184, OR10AD1, MIR148B, MIR3198-2, SMUG1, CBX5, GPR84, KRT76, MYG1, PFDN5, ITGA7, BLOC1S1,
BLOC1S1-RDH5, CSAD, ITGB7, KRT6B, KRT5, KRT6A, CCDC38, PLA2G1B, SIRT4, NRAV, COQ5, GOLGA3, TXNRD1, CHFR, CCDC60, ZNF664-RFLNA, MSI1, CNPY2, SRSF9, GATC, DYNLL1, KRT8, KRT18, FLJ12825, MIR615,
HOXC5, HOXC4, ASB8, MGAT4C, RARG, COPZ1, ZNF385A, ITGA5, CHST11, PFKM, AAAS, KRT6C, NCOR2, SRGAP1, KRT84, SLC39A5, PAN2, IL23A, STAT2, APOF, FBRSL1, TARBP2, AMHR2, PRR13, PCBP2,
MAP3K12, IGFBP6, MYL6, ESYT1, MYL6B, MIP, SPRYD4, TIMELESS, SP7, ATP5F1B, BAZ2A, SNORD59B, SNORD59A, RBMS2, C12orf56, ANKRD52, PPM1H, TEC, SMARCC2, ZNF605, BLTP3B, CS, COQ10A, ZNF10, KRT83

Low copy number (179):
GRM8, VANGL2, LOC100133286, DNAH11, EGFLAM, TMEM254-AS1, SPTBN1, COXFA4, BAZ1A, TMEM196, MIR3146, POLR1F, TMEM106B, RPL23P8, SP4, ARL4A, SP8, FERD3L, TWIST1, LINC01000, TMEM82, AGR2, SOSTDC1, ANKMY2, AGR3,
PRPS1L1, SCIN, PCOLCE2, VWDE, LINC01014, AHR, GARIN1A, LOC100130705, ATP6V1F, KCP, MIR96, RNA5SP244, MIR183, MIR182, UBE2H, SMKR1, IRF5, CALU, OPN1SW, CCDC136, NRF1, MACC1-AS1, MACC1, ITGB8, MEOX2,
RBM28, PRRT4, IMPDH1, MGC27345, HILPDA, TSPAN33, SMO, LOC407835, TNPO3, TPI1P2, LRRC72, SSMEM1, KLHDC10, CPA2, TMEM209, CPA1, MEST, CEP41, MIR335, MESTIT1, KLF14, TSGA13, CPA5, COPG2, MIR29A,
MIR29B1, LEP, ST7-OT4, ST7-AS1, ST7-OT3, CAPZA2, WNT2, ASZ1, HEMK2, STRIP2, ANKRD7, TMEM229A, HYAL6P, HYAL4, LMOD2, ASB15, NDUFA5, SPAM1, TAS2R16, FEZF1-AS1, FEZF1, FLNC, AHCYL2, ARF5, PAX4,
FSCN3, GCC1, LRRC4, SND1-IT1, MDFIC, MIR129-1, MIR593, EPC1, ZNF800, MIR592, CPA4, ZC3HC1, ST7-AS2, METTL2B, CFTR, CAV2, CAV1, LOC154872, GPHN, PHF14, TES, WASL, IQUB, RNF133, RNF148,
SLC13A1, GPR85, SMIM30, TMEM168, LSMEM1, MIR3666, WNT16, ETV1, CPED1, ING3, TSPAN13, BZW2, CTTNBP2, IFRD1, CRPPA-AS1, TSPAN12, UBE2Q2P2, PTPRZ1, POT1, SND1, SNX13, LINC-PINT, GPR37, PPP1R3A, AASS,
TTLL5, CADPS2, GARIN1B, FOXP2, ZNF277, SAMTOR, MKLN1, NLGN4X, TFEC, ST7, MRPL19, KCND2, AKAP6, UMAD1, MDFI, LSM8, CRPPA, HDAC9, CDC42BPA, ABCB5, FAM3C, DGKB, MET, EPB41L4A, ADAM6,
KAZN, THSD7A, TRG-AS1, DOCK4
